# Beige adipogenic precursor cell, Adipose tissue

Organism: Homo sapiens
Source: CellMarker 2.0
Tissue: Adipose tissue
Condition: normal

Marker genes (1):
- EBF2 (EBF transcription factor 2): experiment (PMID 25197048)

Papers: Ebf2 is a selective marker of brown and beige adipogenic precursor cells. Proceedings of the National Academy of Sciences of the United States of America 2014 (PMID 25197048)
